mitochondrial translational initiation
Mus musculus, Gene Ontology annotations

The process preceding formation of the peptide bond between the first two amino acids of a protein in a mitochondrion. This includes the formation of a complex of the ribosome, mRNA, and an initiation complex that contains the first aminoacyl-tRNA.

Identifier: GO:0070124
Synonyms: mitochondrial translation initiation
Parent terms: is a translational initiation; part of mitochondrial translation
Aspect: biological process
Evidence codes: IBA biological aspect of ancestor; ISS sequence or structural similarity

Genes annotated directly (2):
- Mtif3 (mitochondrial translational initiation factor 3): involved in, IBA; ISS PMID:12095986
- Mtif2 (mitochondrial translational initiation factor 2): involved in, ISS; IBA
